Organism: Schizosaccharomyces pombe
Source: Gene Ontology annotations
Aspect: biological process
Evidence codes: IMP mutant phenotype; NAS non-traceable author statement

Genes annotated directly (3):
- spc7 (outer kinetochore KNL network protein, KNL-1 family member, blinkin, Spc7): involved in, NAS
- bub1 (protein kinase Bub1): involved in, IMP (happens during meiotic metaphase I) PMID:11331883; IMP PMID:12606573
- mad2 (mitotic spindle checkpoint protein Mad2): involved in, IMP PMID:11331883; IMP PMID:26483559

GO term: meiosis I spindle assembly checkpoint signaling
Any spindle assembly checkpoint that is involved in meiosis I.
Identifier: GO:1905318
Synonyms: meiosis I spindle assembly checkpoint
Parent terms: is a meiotic spindle assembly checkpoint signaling; is a negative regulation of meiosis I
